Gene list: GOMF_L_LYSINE_TRANSMEMBRANE_TRANSPORTER_ACTIVITY
Species: Homo sapiens
Database: MSigDB 2026.2.Hs, GO molecular function
Description: L-lysine transmembrane transporter activity
Exact source: GO:0015189

Members (11):
SLC25A15, SLC25A2, SLC25A29, SLC66A1, SLC66A1LP, SLC7A1, SLC7A2, SLC7A3, SLC7A6, SLC7A9, TMEM44
